Organism: Homo sapiens
Source: GeneSigDB
Tissue: Thyroid
Study organism: Human
Platform: affy_U133Plus2
Source paper: PMID 17703498, Table21

Genes (40):
ADGRG1, DCSTAMP, DOCK9, EGFR, EPS8, FN1, FOXQ1, G0S2, GDF15, HMGA2, IL1RAP, IL1RN, ITPR3, KRAS, LRRK2, LY75, MAL, MET, MTSS1, MUC1, MUC15, PDZK1IP1, PHLDA2, PLAG1, PLAU,
PRDM1, PSD3, PTPRE, RPS6KA3, RUNX2, SCEL, SERPINA1, SFN, SFTPB, SLC27A6, TACSTD2, TGFA, TIMP1, TNC, TTBK2

Signature: Thyroid_Siraj07_43genes
Table 2. Tumour-related genes up-regulated in papillary thyroid carcinoma
